# growth plate cartilage morphogenesis

Organism: Rattus norvegicus
Source: Gene Ontology annotations
Aspect: biological process
Evidence codes: ISO sequence orthology

The process in which the anatomical structures of growth plate cartilage are generated and organized.

Genes annotated directly (2):
- Gusb (glucuronidase, beta): acts upstream of or within, ISO
- Tlr4 (toll-like receptor 4): acts upstream of or within, ISO

Further genes annotated to more specific terms (2):
- Matn1 (matrilin 1)
- Stc1 (stanniocalcin 1)

Identifier: GO:0003422
Parent terms: is a cartilage morphogenesis; part of growth plate cartilage development
Child terms with annotated genes: growth plate cartilage axis specification (1); growth plate cartilage chondrocyte morphogenesis (1)
